Organism: Homo sapiens
Source: Enrichr library Rummagene transcription factors
Set type: gene sets mined from supplementary tables of open-access papers
Resource: https://rummagene.com/

Genes (30):
BCL2L14, BORCS5, CDKN1B, CREBL2, DUSP16, ETV6, GPR19, LRP6, MANSC1, PRB1, PRB2, PRB3, PRB4, PRH1, PRH2, TAS2R10, TAS2R13, TAS2R14, TAS2R19, TAS2R20, TAS2R30, TAS2R31, TAS2R33, TAS2R36, TAS2R42,
TAS2R43, TAS2R45, TAS2R46, TAS2R50, TAS2R7

Gene list: PMC8046804-41467 2021 22478 MOESM11 ESM.xlsx-Del AA-TCGA-Unnamed 33 TEAD1
Study: PMC8046804
